microRNA set: ATP11A
Species: Homo sapiens
Database: miEAA, NPInter mature

microRNAs (40):
hsa-miR-1206 hsa-miR-1244 hsa-miR-130a-3p hsa-miR-130b-3p hsa-miR-1324 hsa-miR-134-5p hsa-miR-142-3p hsa-miR-144-3p hsa-miR-148a-3p hsa-miR-148b-3p hsa-miR-152-3p hsa-miR-19a-3p hsa-miR-19b-1-5p hsa-miR-29a-3p hsa-miR-29b-2-5p hsa-miR-29c-3p hsa-miR-301a-3p hsa-miR-301b-3p hsa-miR-3118 hsa-miR-3156-5p hsa-miR-323a-3p hsa-miR-340-5p hsa-miR-342-3p hsa-miR-3666 hsa-miR-373-3p
hsa-miR-425-3p hsa-miR-425-5p hsa-miR-4295 hsa-miR-4311 hsa-miR-433-3p hsa-miR-454-3p hsa-miR-488-3p hsa-miR-518a-3p hsa-miR-527 hsa-miR-544a hsa-miR-5590-3p hsa-miR-567 hsa-miR-590-3p hsa-miR-744-3p hsa-miR-769-3p
